ABCB10 (Homo sapiens): relations recorded in MSigDB transcription factor motif sets

ABCB10 has its expression controlled by SP1; ZNF384.